Organism: Homo sapiens
Source: ChEA3 tissue library, brain
Content: genes co-expressed with the factor in samples of this tissue

Co-expressed genes (300):
MKRN4P NEFHP1 PLD4 NEFH SUSD2 RP5-1121H13.1 LINGO4 HSPB7 SLC18A3 MRGPRE FXYD7 RP11-403B2.10 IFITM10 HSPB6 HOXC9 CHODL UTS2 SDR16C5 HIF3A TMEM233 CABP7 CALCB AHNAK2 BUD13P1 TSPAN8
AC108059.1 MAP7D2 KCNK3 AL354828.2 CPNE6 CPEB1 TSPAN33 NEFMP1 MTRNR2L3 LTBR ABCA7 SNCG RYKP1 TUBB8P7 CCDC92 RP11-501C14.7 ADRA1D SYT3 RP11-217O12.1 CALCA IMPDH1 RP11-486A14.1 SLC25A48 TNS1 FNDC10
MT1X MCAM MNX1 SLC2A6 S100A10 RAB3D ATAD3C RXRG OTOF VAMP1 AP1M1 GRAP TAPT1 HOXC6 CYB5R3 PAPPA TAPBPL SNX10 CMIP SV2C PRPH PDGFD HOXB9 VN1R93P RP5-1174J21.2
TPD52L1 METTL8P1 NEFM HOXB8 RP11-331G2.6 ARHGAP36 TMEM132E ARL4D KATNBL1P1 GLRA1 RAB12 GBP1P1 FCHSD1 PRSS3 ABCG8 RP11-352E6.2 NCOA7 TTC39B KIAA1210 RET PPP1R12B GLRX HMX1 ISL2 OR2B7P
APBB3 AC062022.1 PLBD2 SLC5A7 SCN9A HSPB1 BEX5 ACKR1 PSMA8 INMT SCN4B CARD19 NFIC RSPO4 MAP9 KLK7 MPP3 ACHE HS3ST1 NUPR1 IHO1 KIF21A NUS1P3 TPSD1 SLC67A1-AS
CPT1A GXYLT1P1 ABTB3 HOXC10 P2RX6 IL40 GREM2 AC136612.1 SLFN14 FBXO2 KCNA1 HOXA10 BTNL9 CT62 SCYL3 MTND4P12 MPV17L2 HOXA7 ANKRD52 EML6 ANKRD29 CREB3L3 TMEM255A GP1BB SYNDIG1L
ATP5F1D CD82 PHOSPHO1 PPEF1 HOXB6 LARP1 P2RX6P AC010731.4 IRF2BPL REEP1 SLC43A2 CAST TPPP3 EIF5A ECE2 ENTREP3 SIRT6 IGHVII-30-43 CDS1 BBLN POLR3G HEPACAM SH2D2A CCDC122 CYB5R1
FNDC4 CD151 KCNH2 NEFL CSDC2 FGF11 NOS1AP RP11-266L9.4 MPI GPX3 RP11-345F18.1 SLC35F3 RP11-776K3.1 PDE6G FAAP20 RP11-73B8.1 TNFSF13B SLIT3 CCDC24 KLC1 MTRNR2L4 NCEH1 CPLX3 FBLL1 TMEFF2
CHST12 FIMP1 NGF TRPV2 LCP1 SLC1A7 TMEM179 NME7 EN1 VIPR2 BSCL2 SSTR3 ELOVL4 MARCHF2 GRIN2D GPAT3 LL0XNC01-16G2.1 SYT2 PRKACA PTH1R CHCHD10 KRTAP13-6P EHD3 ELAVL4 ATL1
ZBTB45 LCMT2 B4GALT1 MINAR2 RPL12P40 KLHL35 TUBB8P10 DSEL MTND2P29 GFRA1 ADCYAP1 UNC119 TTC1 CPLX1 MRPS34 CGB2 MTMR6 PIM3 STK32A ATP8A2 SEZ6L2 PHLDA2 CEND1 MAP2K2 APOL2
KLK3 FUT8 ATP5MC1P4 SEMA7A MXRA7 ORAI2 C5orf63 ACSL6 YIPF4 BUB3 C6orf136 ECEL1 SCX HLA-T ZFYVE28 TUBB4B ASPHD2 CLEC2L ACOT7 OR4N3P NKX2-8 RASSF5 ZSCAN1 LPCAT4 B4GALNT1
PRUNE2 DYNC1I1 TPGS2 THY1 FAM90A3 SAMD10 TMX4 RNF157 USP14 TLCD3B GDPGP1 CHRNG RNF128 LGALS1 GAL DBN1 TAFA5 UCHL1 AMFR TRDC APOOL RBP1 CHRM2 LRRC8A EGFL7

Transcription factor: HOXC8 (homeobox C8)
